microRNA set: SPG7
Species: Homo sapiens
Database: miEAA, NPInter mature

microRNAs (45):
- hsa-miR-106a-3p
- hsa-miR-106b-3p
- hsa-miR-1178-3p
- hsa-miR-127-3p
- hsa-miR-1292-5p
- hsa-miR-130a-3p
- hsa-miR-130b-3p
- hsa-miR-133b
- hsa-miR-142-3p
- hsa-miR-181a-2-3p
- hsa-miR-188-3p
- hsa-miR-18a-3p
- hsa-miR-18b-5p
- hsa-miR-196b-3p
- hsa-miR-20b-3p
- hsa-miR-301a-3p
- hsa-miR-301b-3p
- hsa-miR-302a-3p
- hsa-miR-302b-3p
- hsa-miR-302d-3p
- hsa-miR-302e
- hsa-miR-3666
- hsa-miR-372-3p
- hsa-miR-373-3p
- hsa-miR-4286
- hsa-miR-4292
- hsa-miR-4295
- hsa-miR-4323
- hsa-miR-4458
- hsa-miR-454-3p
- hsa-miR-519d-3p
- hsa-miR-520a-5p
- hsa-miR-520b-3p
- hsa-miR-520c-3p
- hsa-miR-520d-5p
- hsa-miR-520e-3p
- hsa-miR-526b-3p
- hsa-miR-571
- hsa-miR-574-3p
- hsa-miR-595
- hsa-miR-613
- hsa-miR-648
- hsa-miR-6866-3p
- hsa-miR-7-2-3p
- hsa-miR-93-3p
